# GOMF_TAU_PROTEIN_KINASE_ACTIVITY

Organism: Homo sapiens
Source: MSigDB 2026.2.Hs, GO molecular function

tau-protein kinase activity

Members (22):
- BRSK1 (BR serine/threonine kinase 1)
- BRSK2 (BR serine/threonine kinase 2)
- CDK5 (cyclin dependent kinase 5)
- CSNK1D (casein kinase 1 delta)
- DYRK1A (dual specificity tyrosine phosphorylation regulated kinase 1A)
- FYN (FYN proto-oncogene, Src family tyrosine kinase)
- GSK3A (glycogen synthase kinase 3 alpha)
- GSK3B (glycogen synthase kinase 3 beta)
- MARK1 (microtubule affinity regulating kinase 1)
- MARK2 (microtubule affinity regulating kinase 2)
- MARK3 (microtubule affinity regulating kinase 3)
- MARK4 (microtubule affinity regulating kinase 4)
- PHKG1 (phosphorylase kinase catalytic subunit gamma 1)
- PHKG2 (phosphorylase kinase catalytic subunit gamma 2)
- PRKAA1 (protein kinase AMP-activated catalytic subunit alpha 1)
- ROCK1 (Rho associated coiled-coil containing protein kinase 1)
- ROCK2 (Rho associated coiled-coil containing protein kinase 2)
- SIK3 (SIK family kinase 3)
- TAOK1 (TAO kinase 1)
- TAOK2 (TAO kinase 2)
- TTBK1 (tau tubulin kinase 1)
- TTBK2 (tau tubulin kinase 2)

Exact source: GO:0050321
